# negative regulation of DNA-binding transcription factor activity

Organism: Homo sapiens
Source: miEAA, miRPathDB GO Biological process mature

microRNAs (8):
hsa-miR-126-3p, hsa-miR-130a-3p, hsa-miR-141-3p, hsa-miR-200a-3p, hsa-miR-200c-3p, hsa-miR-214-3p, hsa-miR-22-3p, hsa-miR-23b-3p
